Organism: Homo sapiens
Source: Harmonizome dataset GeneRIF Biological Term Annotations
Set type: biological term
Association: gene-biological term associations from literature-supported statements describing functions of genes
Measurement: association by literature curation

Genes (31):
AR, CD44, CREBBP, CTCF, CYP19A1, EZH2, GLI3, H3-4, HDAC3, HIF1A, HOTAIR, HOXA5, IGF1R, IGF2, IGFBP3, MAOA, NKX2-5, NSD2, POLR2A, PPARGC1A, PRKD1, SHBG, SIRT1, SLC6A4, SOX9,
STAT2, STAT3, STAT4, TGFB1, THRAP3, WNT1

Set: programming
